Organism: Homo sapiens
Source: DisGeNET, all sources
Class: Disease or Syndrome

Score below 0.1, mostly text-mined (30):
NFE2L2 CALR CAT CNGB1 CRP CYLC2 DECR1 GPT HLA-DQB1 HLA-DRB1 HMOX1 HSPA4 LEPR MPO RPL23A SCO1 SOD1 TGFB1 MAK16 GGTLC1 ERVK-7 ERVK-8 ERVK-10 ERVK-9 ERVK-21
ERVK-18 ERVK-25 ERVK-24 LOC102724197 ERVK-19

Disease: Liver Abscess, Amebic
UMLS: C0023886
